Organism: Xenopus tropicalis
Source: Gene Ontology annotations
Aspect: biological process
Evidence codes: IBA biological aspect of ancestor

Genes annotated directly (1):
- btbd9 (BTB (POZ) domain containing 9): involved in, IBA

Further genes annotated to more specific terms (1):
- hcrtr2 (hypocretin (orexin) receptor 2)

GO term: circadian behavior
The specific behavior of an organism that recurs with a regularity of approximately 24 hours.
Identifier: GO:0048512
Synonyms: circadian rhythm behavior
Parent terms: is a rhythmic behavior; is a circadian rhythm
Child terms with annotated genes: circadian sleep/wake cycle process (1); circadian sleep/wake cycle (1)
